Gene class: Tissue expression cluster 15: Bone marrow - Innate immune response
Species: Homo sapiens
Database: Human Protein Atlas

Genes (259):
DUSP12, CD69, DEFA4, ENSG00000289690, HAUS3, RFLNB, AP5B1, MTHFR, SRSF10, H4C12, OTULIN, DDX55, ENSG00000254979, HBA2, NFKBIZ, PRAM1, TARM1, PIK3R5, VSTM1, ATP8B4, MXD3, RELT, DUSP2, OSM, GPR141,
IGHD2-15, EREG, GPCPD1, TNFAIP3, ELF4, SLFN14, GYPB, ING3, PPIP5K2, GCA, TENT4A, SLC25A37, FUT4, NXF1, PRTN3, H2AC16, GNLY, CLP1, RSRC2, MRTFA, SRGN, PPBP, ZNF460, CD83, NXT1,
TKT, RGS2, PRG3, TNF, IRF2BP2, ZNF394, DHRS13, NFKBIA, EIF4A3, CEACAM3, ZNF586, STK17B, CSGALNACT2, ABCB10, TRGJP, TENT2, AZU1, PPP1R15A, AHSP, SLC2A3, DEFA3, EBLN2, FOS, OASL, KTI12,
CCL7, QTGAL, RHCE, ENSG00000288796, H2AC21, CNOT8, FCN1, CNTNAP3C, TENT5A, PGLYRP1, ENSG00000259784, CTSW, NDEL1, HBD, H2AC20, CCL3L3, RBM3, ELANE, TRGJP1, H1-10, JMJD6, GTPBP1, SPTY2D1, BCL2A1, ENSG00000283208,
TRIM58, INO80D, HLX, TAL1, SON, ENSG00000285827, HMBS, GFI1B, TET2, IFIT1B, RBM39, CLC, RAB44, FECH, ZDHHC18, JOSD1, EIF2AK2, TRIM10, BET1L, RNF24, STX11, FOLR3, KLF1, FAM117A, LOC127898562,
NFKBID, H3C13, MFSD2B, CST7, CXCL8, GATA1, ZC3HAV1, MMP9, PLAUR, CLK3, HBA1, IL18RAP, PRSS57, ALAS2, SERPINB10, ITPRIP, TSPAN32, PRRT4, SPTA1, RILPL2, CWC25, HBB, SLC4A1, USP36, PADI4,
CXCR4, SPNS3, IL40, CR1L, FAM151B, BLVRB, HBM, ZHX1-C8orf76, BIN3, MAP2K3, MMP8, PTGER2, IGHD2-8, ICAM4, LY6G6F, PLBD1, ASTL, H2AC18, TRGC1, MAPK14, TAGAP, RHD, H3C4, CCNDBP1, SLC9D1,
H1-0, H3-3B, ABCA13, SAR1A, IL17RA, ITGA2B, NLRP3, EPB42, GCNT7, PPP4R3A, CLEC4D, ZCCHC8, DEFA1, MTPAP, S100A12, CLEC2B, KDM6B, OR2W3, PF4, GYPA, GRK6, CCAR2, PROK2, MAP3K8, USP15,
CD177, RBBP6, ADGRG3, TRAF6, C19orf38, NINJ1, RHAG, RAB32, ITGAM, RETN, ANKLE1, OR6K3, RNASE2, BST1, BPI, EPC1, RNASE3, PLEK, OR10Z1, MED30, SLC22A4, IER2, CEBPE, MAPK1IP1L, SRSF6,
NR4A2, RGL4, FOSL2, CLEC5A, AGTRAP, SIGLEC5, NKG7, CREBRF, IFNG, E2F4, SRSF5, GYPE, PELI1, VPREB1, CTSG, CSRNP1, IVNS1ABP, BTG1, TRA2A, MS4A3, LTF, TSPO2, CAMP, MPO, OR6N2,
H1-4, STAM, CEACAM8, EPX, TUBGCP3, CLEC12A, CLEC11A, H1-3, NFE2
